microRNA set: retinal pigment epithelium development (GO:0003406)
Species: Homo sapiens
Database: miEAA, GO Annotations indirect mature

microRNAs (75):
- hsa-miR-1913
- hsa-miR-766-5p
- hsa-miR-5090
- hsa-miR-20a-5p
- hsa-miR-302c-3p
- hsa-miR-4252
- hsa-miR-17-5p
- hsa-miR-526b-3p
- hsa-miR-520d-3p
- hsa-miR-6775-5p
- hsa-miR-423-5p
- hsa-miR-4688
- hsa-miR-744-5p
- hsa-miR-5186
- hsa-miR-6778-3p
- hsa-miR-4763-3p
- hsa-miR-520g-3p
- hsa-miR-372-3p
- hsa-miR-2277-5p
- hsa-miR-93-5p
- hsa-miR-519d-3p
- hsa-miR-520b-3p
- hsa-miR-1234-3p
- hsa-miR-619-5p
- hsa-miR-520c-3p
- hsa-miR-520h
- hsa-miR-4488
- hsa-miR-7106-5p
- hsa-miR-4691-3p
- hsa-miR-4793-3p
- hsa-miR-486-3p
- hsa-miR-302a-3p
- hsa-miR-508-5p
- hsa-miR-3184-5p
- hsa-miR-324-3p
- hsa-miR-4756-5p
- hsa-miR-1321
- hsa-miR-1207-5p
- hsa-miR-373-3p
- hsa-miR-4649-5p
- hsa-miR-6506-5p
- hsa-miR-302e
- hsa-miR-6743-5p
- hsa-miR-186-3p
- hsa-miR-4441
- hsa-miR-6754-5p
- hsa-miR-764
- hsa-miR-302b-3p
- hsa-miR-6805-5p
- hsa-miR-150-5p
- hsa-miR-1237-5p
- hsa-miR-4697-5p
- hsa-miR-6729-5p
- hsa-miR-4707-3p
- hsa-miR-4731-5p
- hsa-miR-449b-3p
- hsa-miR-5589-5p
- hsa-miR-520a-3p
- hsa-miR-520e-3p
- hsa-miR-4739
- hsa-miR-302d-3p
- hsa-miR-3148
- hsa-miR-125a-3p
- hsa-miR-7703
- hsa-miR-7107-5p
- hsa-miR-512-3p
- hsa-miR-5089-5p
- hsa-miR-4270
- hsa-miR-18a-3p
- hsa-miR-106a-5p
- hsa-miR-106b-5p
- hsa-miR-6721-5p
- hsa-miR-570-3p
- hsa-miR-20b-5p
- hsa-miR-3934-5p
